Organism: Homo sapiens
Source: KEA3, PhosphoSitePlus 2021 library
Content: substrates from PhosphoSitePlus

Substrates (5):
NFKBIA, IKBKB, CHUK, NFKB2, ACTR2

Kinase: MAP3K14 (mitogen-activated protein kinase kinase kinase 14)
